# HP_IMPAIRED_TACTILE_SENSATION

Organism: Homo sapiens
Source: MSigDB 2026.2.Hs, Human Phenotype Ontology

Impaired tactile sensation. A reduced sense of touch (tactile sensation). This is usually tested with a wisp of cotton or a fine camel's hair brush, by asking patients to say 'now' each time they feel the stimulus. [https://orcid.org/0000-0002-0736-9199]

Members (42):
SETX, NDRG1, GDAP1, PNPT1, PLEKHG4, SPTLC2, HARS1, ATXN1, COX18, DDHD1, SCN9A, ATL3, VWA1, MORC2, BAG3, CLTCL1, ADA2, ATL1, FDXR, KRT1, ARHGAP19, TWNK, VCP, SPTLC1, MTRFR,
DHH, KRT9, KRT16, BSCL2, GALC, RAB7A, ATP13A2, POLG, MPV17, HSPB8, SACS, KLHL9, DCAF8, HK1, PMP22, RNF170, NARS1

Exact source: HP:0010830
